regulation of actin filament organization
Mus musculus, miEAA, miRPathDB GO Biological process mature

microRNAs (2):
mmu-miR-142a-5p, mmu-miR-186-5p
